# CBC421 (C14orf43)

Organism: Homo sapiens
Source: Harmonizome dataset NURSA Protein Complexes
Set type: protein complex
Association: protein-protein complex associations by identification of protein in complex recovered using IP-MS
Measurement: protein complex by immuno-precipitation followed by mass spectrometry

Genes (287):
ACTB, ACTC1, ACTG1, AFAP1, AHNAK, AKAP8L, ALDOA, ALYREF, ANLN, ARHGEF2, CAPRIN1, CCAR1, CCAR2, CCNDBP1, CCNT1, CCT3, CCT8, CDC42EP4, CHD8, CHERP, CKAP5, CLASP1, CLASP2, CNOT1, CNOT3,
COLGALT1, COPZ1, CPSF3, CPSF6, CSNK1A1, CTTN, DCD, DDX17, DDX23, DDX3Y, DDX46, DDX5, DDX50, DDX52, DHX15, DHX9, DIAPH3, DIDO1, DMAP1, DNAH5, DNAJB11, DNTTIP1, DSG1, DSP, DYNC1LI1,
EEF1B2P3, EEF1D, EFTUD2, EIF2S1, EIF4A2, EIF4A3, EIF5B, ELOA, ELOC, EPRS1, EWSR1, EXOSC6, FHL3, FHOD1, FIP1L1, FLNA, FNBP4, FUS, G3BP1, GANAB, GAPDH, GIGYF2, GTF2H4, GTF2I, GTF3C2,
GTF3C3, GTF3C4, H2AC25, H2AC8, H2BC10, H4C16, HCFC1, HDAC1, HDAC2, HNRNPA0, HNRNPA1, HNRNPA2B1, HNRNPA3, HNRNPAB, HNRNPD, HNRNPF, HNRNPH3, HNRNPK, HNRNPM, HNRNPR, HNRNPU, HNRNPUL2, HSP90AA1, HSP90AB1, HSP90B1,
HSPA1B, HSPA1L, HSPA5, HSPA6, HSPA8, HSPA9, HSPB1, HSPD1, HYOU1, IARS1, IQGAP1, KARS1, KHDRBS1, KIF14, KIF23, KIFC1, KLHL7, LIG3, LMNA, LONP1, MAGED2, MAP7, MATR3, MDC1, MED1,
MED21, MED23, MED25, MED4, MGAT3, MIDEAS, MKI67, MORC2, MOV10, MSH6, MTA2, MTREX, NCOA5, NDRG1, NELFA, NHP2, NOLC1, NONO, NPM1, NUMA1, NUP133, NUP153, P3H1, P4HA1, P4HA2,
P4HB, PARP1, PAXBP1, PBRM1, PCBP1, PCBP2, PCMT1, PDIA3, PDIA4, PHF8, PLOD1, PNO1, POLDIP3, POLR1A, POLR1C, POLR1G, POLR2B, PPIB, PPP1CC, PPP1R10, PRC1, PRKDC, PRPF4, PRPF40A, PRPF6,
PRPF8, PRRC2A, PSPC1, PUF60, PUM1, RACGAP1, RAD50, RANGAP1, RAVER1, RBM14, RBM15, RBM17, RBM25, RBM39, RBMXL1, RCOR1, RFC1, RFC2, RFC3, RIF1, RPL13, RPL23, RPL7A, RPLP0, RPLP1,
RPLP2, RPRD2, RPS13, RPS16, RPS18, RPS19, RPS2, RPS20, RPS24, RPS3, RPS3A, RPS4Y1, RPS6, RPS8, RRBP1, RTRAF, RUVBL1, SCAF11, SCAF8, SEC16A, SEPTIN10, SEPTIN2, SEPTIN6, SEPTIN7, SEPTIN8,
SEPTIN9, SERPINH1, SET, SF3A1, SF3B2, SF3B3, SFPQ, SHCBP1, SIL1, SLTM, SMC1A, SMC3, SNRNP200, SNRPA, SNRPE, SNRPN, SP1, SPAG5, SPATS2, SRP14, SUGP2, SYMPK, SYNCRIP, TAF10, TAF15,
TANC1, TANK, TARDBP, TBK1, TBL3, TCOF1, TOP1, TOP2A, TOP2B, TOX3, TPR, TRIM28, TRIP13, TRRAP, TSLIG3A, TUBA1C, TUBA3E, TUBB, TUBB3, TUBB4B, U2AF1, U2AF2, U2SURP, UBTF, UCKL1,
USP39, VIM, VIRMA, WDR82, XRCC6, YBX1, YOD1, YWHAB, YWHAG, YWHAQ, YWHAZ, ZMYM1
